# inwardly

Organism: Homo sapiens
Source: Harmonizome dataset GeneRIF Biological Term Annotations
Set type: biological term
Association: gene-biological term associations from literature-supported statements describing functions of genes
Measurement: association by literature curation

Genes (13):
- KCNJ6 (potassium inwardly rectifying channel subfamily J member 6)
- KCNJ10 (potassium inwardly rectifying channel subfamily J member 10)
- KCNJ11 (potassium inwardly rectifying channel subfamily J member 11)
- TRPV6 (transient receptor potential cation channel subfamily V member 6)
- KCNJ4 (potassium inwardly rectifying channel subfamily J member 4)
- SLC26A4 (solute carrier family 26 member 4)
- KCNJ2 (potassium inwardly rectifying channel subfamily J member 2)
- KCNJ18 (potassium inwardly rectifying channel subfamily J member 18)
- KCNJ5 (potassium inwardly rectifying channel subfamily J member 5)
- RELA (RELA proto-oncogene, NF-kB subunit)
- NOS2 (nitric oxide synthase 2)
- KCNJ12 (potassium inwardly rectifying channel subfamily J member 12)
- TAAR1 (trace amine associated receptor 1)
